# TG(18:1(11Z)/18:3(9Z,12Z,15Z)/22:5(7Z,10Z,13Z,16Z,19Z))

Organism: Homo sapiens
Source: Harmonizome dataset HMDB Metabolites of Enzymes
Set type: metabolite
Association: protein-metabolite associations by manual literature curation
Measurement: association by literature curation

Genes (34):
APOA1, APOA4, APOA5, APOB, APOC3, APOE, CD36, CEL, CES1, CETP, CPT1A, CPT1B, CPT2, DGAT1, DGAT2, LIPA, LIPC, LIPE, LIPF, LIPG, LPL, MGLL, MOGAT1, MOGAT2, MOGAT3,
MTTP, P4HB, PLB1, PNLIP, PNLIPRP1, PNLIPRP2, PNPLA3, PNPLA4, SLC27A1

Link: http://www.hmdb.ca/metabolites/HMDB49573
